Gene list: TG(22:6(4Z,7Z,10Z,13Z,16Z,19Z)/20:2n6/o-18:0)
Species: Homo sapiens
Database: Harmonizome dataset HMDB Metabolites of Enzymes
Link: http://www.hmdb.ca/metabolites/HMDB55928
Set type: metabolite
Association: protein-metabolite associations by manual literature curation
Measurement: association by literature curation

Genes (34):
- PLB1 (phospholipase B1)
- APOA4 (apolipoprotein A4)
- LIPG (lipase G, endothelial type)
- CETP (cholesteryl ester transfer protein)
- CPT1A (carnitine palmitoyltransferase 1A)
- APOE (apolipoprotein E)
- LIPE (lipase E, hormone sensitive type)
- LIPC (lipase C, hepatic type)
- MTTP (microsomal triglyceride transfer protein)
- CEL (carboxyl ester lipase)
- LIPF (lipase F, gastric type)
- APOA5 (apolipoprotein A5)
- MOGAT1 (monoacylglycerol O-acyltransferase 1)
- MGLL (monoglyceride lipase)
- PNLIPRP2 (pancreatic lipase related protein 2 (gene/pseudogene))
- DGAT2 (diacylglycerol O-acyltransferase 2)
- PNLIPRP1 (pancreatic lipase related protein 1)
- LPL (lipoprotein lipase)
- MOGAT3 (monoacylglycerol O-acyltransferase 3)
- P4HB (prolyl 4-hydroxylase subunit beta)
- PNPLA3 (patatin like domain 3, 1-acylglycerol-3-phosphate O-acyltransferase)
- PNLIP (pancreatic lipase)
- APOA1 (apolipoprotein A1)
- SLC27A1 (solute carrier family 27 member 1)
- CPT1B (carnitine palmitoyltransferase 1B)
- MOGAT2 (monoacylglycerol O-acyltransferase 2)
- LIPA (lipase A, lysosomal acid type)
- APOC3 (apolipoprotein C3)
- APOB (apolipoprotein B)
- DGAT1 (diacylglycerol O-acyltransferase 1)
- CES1 (carboxylesterase 1)
- CPT2 (carnitine palmitoyltransferase 2)
- CD36 (CD36 molecule (CD36 blood group))
- PNPLA4 (patatin like domain 4, phospholipase and triacylglycerol lipase)
